# melanocortin receptor binding

Organism: Sus scrofa
Source: Gene Ontology annotations
Aspect: molecular function
Evidence codes: IBA biological aspect of ancestor; IEA electronic annotation

Binding to a melanocortin receptor.

Genes annotated directly (1):
- ASIP (agouti signaling protein): enables, IBA; IEA

Further genes annotated to more specific terms (2):
AGRP, MRAP

Identifier: GO:0031779
Parent terms: is a neuropeptide receptor binding
Child terms with annotated genes: corticotropin hormone receptor binding (1); type 3 melanocortin receptor binding (3); type 4 melanocortin receptor binding (3); type 5 melanocortin receptor binding (1); type 1 melanocortin receptor binding (3)
